Curated Gene Ontology annotations of one organism
Evidence codes: ISS sequence or structural similarity

mitochondrial inner membrane (cellular component, GO:0005743)
- mt-cyb (Cytochrome b): located in, ISS

Organism: Zenopsis nebulosus
